# Abnormal Vibrissa Morphology (MP:0002098)

Organism: Mus musculus
Source: Enrichr library KOMP2 Mouse Phenotypes 2022
Set type: genes associated with a phenotype
Resource: https://www.mousephenotype.org/

Genes (46):
Abcb6 Acadm Adamtsl4 Alg8 Anks4b Apmap Arhgef4 Atp2b1 Chchd2l2 Chst8 Ckb Clca1 Clrn1 Crb2 Ctso Dele1 Furin Gp6 Gsto2 Gys2 Hr Icam5 Ifnar1 Bap1 Mfsd2b
Ovol1 Pdzd8 Pigl Prss53 Ptbp2 Rab1a Rhbdf2 Rspo1 Sec63 Slc4a1ap Slc52a3 Stx6 Tcf7l1 Tmem150b Trappc9 Trim39 Tspan15 Tuft1 Vamp3 Xxylt1 Zcchc17
